Organism: Homo sapiens
Source: Gene Ontology annotations
Aspect: biological process
Evidence codes: IEA electronic annotation; IEP expression pattern

Genes annotated directly (3):
- PKD1 (polycystin 1, transient receptor potential channel interacting): involved in, IEP PMID:11891195
- SLC22A1 (solute carrier family 22 member 1): involved in, IEA
- SLC22A6 (solute carrier family 22 member 6): involved in, IEA

Further genes annotated to more specific terms (2):
ACAT1 AQP1

GO term: metanephric proximal tubule development
The process whose specific outcome is the progression of the metanephric proximal tubule over time, from its formation to the mature structure. The metanephric proximal tubule is a metanephric nephron tubule that connects Bowman's capsule to the descending thin limb of the loop of Henle in the metanephros. It has a brush border epithelial morphology.
Identifier: GO:0072237
Parent terms: is a proximal tubule development; is a metanephric nephron tubule development
Child terms with annotated genes: metanephric proximal convoluted tubule development (2); metanephric proximal straight tubule development (1)
